Organism: Homo sapiens
Source: Comparative Toxicogenomics Database

Marker or mechanism genes (10):
- APAF1 (apoptotic peptidase activating factor 1): PMID 9753320
- CHUK (component of inhibitor of nuclear factor kappa B kinase complex): PMID 10195895, 10195896, 10346820
- ERCC2 (ERCC excision repair 2, TFIIH core complex helicase subunit): PMID 17470448
- FGFR2 (fibroblast growth factor receptor 2): PMID 10631169
- GORAB (golgin, RAB6 interacting): PMID 18997784
- IRF6 (interferon regulatory factor 6): PMID 17041601
- SOD2 (superoxide dismutase 2): PMID 24494196
- SUPV3L1 (Suv3 like RNA helicase): PMID 19145458
- TP63 (tumor protein p63): PMID 10227294
- ZNF469 (zinc finger protein 469): PMID 18452888

Disease: Skin Abnormalities
Identifier: MESH:D012868
